Organism: Homo sapiens
Source: Harmonizome dataset DisGeNET Gene-Disease Associations
Set type: disease
Association: gene-disease associations curated from genetic association studies
Measurement: genetic association by data aggregation from genome-wide association and other genetic association studies

Genes (39):
POLR1A, PEX26, SYNGAP1, NLRP3, KIF1A, PEX5, C12orf57, PEX12, SHOC2, ZNHIT3, PEX19, FGFR3, FGFR2, PEX10, PPP1CB, PEX13, NXN, PEX11B, ATP7A, COL6A1, TRPS1, TXNL4A, ROR2, PEX14, ZBTB20,
COL6A2, EXT1, PEX1, FLI1, PEX2, PEX16, DES, ANTXR1, COL12A1, TCF4, PEX3, GNAS, COL6A3, PEX6

Set: Abnormal Palate Morphology
any structural anomaly of the roof of the mouth in vertebrates formed anteriorly by a bony projection of the upper jaw (hard palate) and posteriorly by the fold of connective tissue (soft palate) (Mammalian Phenotype Ontology, MP_0003755)
Link: https://www.disgenet.org/browser/0/1/0/C4021815
